Organism: Homo sapiens
Source: Enrichr library Rummagene transcription factors
Set type: gene sets mined from supplementary tables of open-access papers
Resource: https://rummagene.com/

Genes (25):
ACAP3, AKT1S1, AP2M1, AXIN1, CDKN2A, CDKN2B, COPG1, DUSP9, FTSJ1, LURAP1L, MAGED2, MCM5, MFHAS1, MLLT1, MPDU1, PIH1D1, PLCD3, REEP4, RFC2, SLC25A1, THOC6, TLE3, TNC, TUFM, WNT5B

Gene list: PMC3430588-1477-3155-10-16-S5.pdf-29-HLX HLX
Study: PMC3430588
